Organism: Homo sapiens
Source: ChEA3 tissue library, hematopoietic
Content: genes co-expressed with the factor in samples of this tissue

Co-expressed genes (300):
CTB-164L20.1, RP11-141C7.5, NFS1, RP11-106D4.3, TCFL5, IFIT5, DEUP1, RP11-35N6.6, EIF4E, ANTXRLP1, RP11-257K9.8, PLCH1, CACNB1, NUDT19P3, ZSCAN18, KCNJ13, ANTXRL, AP5M1, IMMT, PRAMEF19, RP11-321E2.8, RP11-267D19.2, RP11-45J1.1, MICAL1, RP11-1012A1.4,
FAIM, RFX5, AGPAT3, CCDC192, ISCA1P6, MIA, EIF2B4, CASP3P1, FAM32BP, FAM216B, AKR1B1P6, EIF4EP5, EZH2P1, PLGLB2, RP4-533D7.3, ELL2P1, EIF4EBP3, ZKSCAN3, ATP6V1C2, RP11-242C24.3, ISCA1P1, BTF3P12, INVS, ARPP21, PSMG4,
CH17-13I23.1, RCAN3, SPTLC1P1, SH3GL1, PMPCB, TMEM243, RP11-446P9.1, CASP3, RP11-43F13.1, ZNF154, EIF4EP3, COL9A3, CHCHD3P1, IMMTP1, SAMD9L, GSDMC, UBE2Q2P2, TBCCD1, PDXDC2P, VPS53, CHCHD3, FUNDC2, DDAH2, CCDC88C, FMO10P,
RCN1P2, KMT2A, RP4-614C10.3, WDFY4, TRAV8-2, WFDC3, EZH2, RP11-321E2.2, TAF9BP2, ELK4, BBS2, PIDD1, UTP3, LEF1, DR1, TMA16P1, ANKRD65, TIA1, GRID1, TENT4B, MYRIP, ACBD6, CICP12, RP4-800M22.2, RP1-309K20.6,
CSGALNACT1, ZNF33A, ENTPD4, OSGIN1, CD38, ADAM1B, PIGP, ABHD3, ACTR6, PCDHA5, PGA3, PGAM1P5, MTCH1, HSD17B11, C3orf49, DCTN6, ISCA1P3, SYNC, PMAIP1, NKX2-2, ANGPT4, RP11-398J16.1, ARLN, ATP6V1G1, RP11-814E24.1,
CTD-2561J22.1, RP11-454F8.2, EIF5AL1, ADAMTS17, LONRF2, CC2D2B, GPATCH2L, SYT11, ENPP5, MRPL44, SRSF10P1, RP11-483E23.2, TP53AIP1, RP11-77H9.1, OR2S1P, TUBA3GP, RP11-112N19.1, SNX3, ACTR6P1, ACTL7B, ZNF962P, CCDC74A, RNMT, TRHDE, HOATZ,
ELP2, RPL7P30, RGPD2, RALBP1, ZNF263, PLXNA3, RP11-438P9.1, RAB11FIP3, BRSK1, LBH, PFDN4, TAFA2, ZNF320, PAG1, SYNPO2L, ABCB8, RP11-484D2.3, FRMPD1, EPHA3, FANCD2OS, SV2C, GTF2IRD1, NPM1P30, ZIK1P1, NPM1P32,
XIAP, RPGR, RP5-1053E7.3, FAM241A, GRAMD2A, CYP4B1, CDC42SE2, AC012493.1, PSMB1, STRN, LINC00933, TANGO6, PLA2G10, LINC01347, RP11-646I6.3, IWS1, MAFK, DZANK1, LIN54, RP11-568J23.1, RP1-102G20.2, ST8SIA3, SRSF2, AC006028.11, SLC9B1,
ZBTB7C, ATP5F1CP1, CA11, ATP6V1G1P6, FZD4, AP001425.14, CCDC157, ISCA1, RP11-347J14.4, CHGB, FRMPD2B, STMN4, IKBKB, CA6, SIX4, SPAAR, RPL31P41, N4BP1, HNRNPA1P74, XKR9, CYP4V2, ATP6V1G1P3, A1BG, EEIG1, RP11-613H2.2,
IPO5P1, PLA2G4C, ADH7, CEP70, PMCHL1, SIGLEC11, FUT9, VEZT, ADCY6, GAREM2, HMGN3, FAUP1, ANKRD40, NPM1P22, RP11-274B21.2, RP3-431C21.1, FOXD2, RPL10AP5, RP1-76C18.1, HMGN1P10, TAF7, ASXL1, HMGB1P39, GTF2IP12, REXO2,
CYP4F8, RELCH, C15orf61, GLB1L2, TRA2A, ATP5F1C, DDX3P3, DSTNP2, COMMD10, RAB22A, NPIPB4, KMT2C, SEC14L5, POTEC, ATP8B1, MAPT, RP11-362F19.2, TM6SF2, ENPP3, PYGO1, LGALS17A, CTD-2210A23.1, FYN, AC009060.2, ANKMY1,
CNN3, FCRL1, IGDCC3, HACE1, TRDMT1, RFX4, AC005752.10, AC023491.2, NOM1, AZI2, PARP14, RP11-805L22.2, CEP78, CYP20A1, TTLL3, BTG3, RPL10AP3, HYAL1, RPL7P51, MYO18B, FYB2, MRPL13, ZNF839, MRNIP, FRG1CP

Transcription factor: ZNF117 (zinc finger protein 117)
